Compound: retinol
Species: Homo sapiens
Database: DSigDB
Evidence: ChEMBL activity

Targets (2):
- ALDH1A1 (aldehyde dehydrogenase 1 family member A1): Potency 5967.2 nM; Potency 25118.9 nM
- RARA (retinoic acid receptor alpha)
